microRNA set: P2RX5
Species: Homo sapiens
Database: miEAA, NPInter mature

microRNAs (11):
hsa-miR-762, hsa-miR-874-3p, hsa-miR-185-3p, hsa-miR-1243, hsa-miR-423-3p, hsa-miR-4306, hsa-miR-511-5p, hsa-miR-890, hsa-miR-22-3p, hsa-miR-1303, hsa-miR-1270
